Organism: Homo sapiens
Source: Enrichr library Azimuth 2023
Set type: marker genes of a cell type
Resource: https://azimuth.hubmapconsortium.org/

Genes (9):
- ADAMTS17 (ADAM metallopeptidase with thrombospondin type 1 motif 17)
- CNTNAP4 (contactin associated protein family member 4)
- DGKB (diacylglycerol kinase beta)
- FAM89A (family with sequence similarity 89 member A)
- FLT1 (fms related receptor tyrosine kinase 1)
- GHR (growth hormone receptor)
- PVALB (parvalbumin)
- SST (somatostatin)
- TAC1 (tachykinin precursor 1)

Gene list: Motor Cortex-cluster-PVALB+ SST CRHR2+ Layer 5-6 GABAergic Neuron
